centralspindlin complex
Rattus norvegicus, Gene Ontology annotations

A heterotetrameric protein complex playing a key role in the formation of the central spindle in mitosis. Made up of two molecules each of a mitotic kinesin (ZEN-4 in Caenorhabditis elegans or MKLP1 in mammals) and of two molecules each of a GTPase activating protein (GAP) factor (CYK-4 in Caenorhabditis elegans or MgcRacGAP in mammals).

Identifier: GO:0097149
Parent terms: is a intracellular protein-containing complex; part of mitotic spindle
Aspect: cellular component
Evidence codes: IEA electronic annotation; ISO sequence orthology

Genes annotated directly (3):
- Ect2 (epithelial cell transforming 2): part of, IEA; ISO
- Kif23 (kinesin family member 23): part of, ISO
- Racgap1 (Rac GTPase-activating protein 1): part of, ISO
